Phenotype: Subsarcolemmal accumulations of abnormally shaped mitochondria
Species: Homo sapiens
Database: Human Phenotype Ontology gene annotations
Description: An abnormally increased number of mitochondria in the cytoplasma adjacent to the sarcolemma (muscle cell membrane), whereby the mitochondria also possess an abnormal morphology.
Identifier: HP:0003548
Parent terms: is a Muscle abnormality related to mitochondrial dysfunction

Genes with this phenotype in their diseases (7):
- DNM1L (dynamin 1L): encephalopathy, lethal, due to defective mitochondrial peroxisomal fission 1 (OMIM:614388, 1/1)
- ISCU (iron-sulfur cluster assembly enzyme): hereditary myopathy with lactic acidosis due to ISCU deficiency (OMIM:255125)
- PNPT1 (polyribonucleotide nucleotidyltransferase 1): Combined oxidative phosphorylation defect type 13 (ORPHA:319514, occasional)
- POLG (DNA polymerase gamma, catalytic subunit): progressive external ophthalmoplegia with mitochondrial DNA deletions, autosomal dominant 1 (OMIM:157640); sensory ataxic neuropathy, dysarthria, and ophthalmoparesis (OMIM:607459); mitochondrial DNA depletion syndrome 1 (OMIM:603041); 1 more
- SLC25A4 (solute carrier family 25 member 4): progressive external ophthalmoplegia with mitochondrial DNA deletions, autosomal dominant 2 (OMIM:609283)
- TWNK (twinkle mtDNA helicase): sensory ataxic neuropathy, dysarthria, and ophthalmoparesis (OMIM:607459); progressive external ophthalmoplegia with mitochondrial DNA deletions, autosomal dominant 3 (OMIM:609286)
- TYMP (thymidine phosphorylase): mitochondrial DNA depletion syndrome 1 (OMIM:603041)
